Organism: Caenorhabditis elegans
Source: WormEnrichr library Coexpression Predicted GO Biological Process 2018
Set type: genes predicted for the term from their co-expression with genes already linked to it

Genes (200):
aagr-1, aat-4, abhd-3.1, acd-1, acl-12, acl-9, acox-1.4, acox-1.6, adm-4, air-1, aman-3, amt-4, app-1, apy-1, arx-1, arx-4, B0395.3, bas-1, bckd-1B, bre-3, bus-24, C01B10.3, C04B4.2, C05C8.7, C11D2.4,
C14H10.3, C18B12.4, C26B9.5, C26C6.9, C30B5.2, C34D4.4, cas-1, cdf-1, cgt-3, chil-10, cht-4, cnnm-2, copd-1, cope-1, coq-1, cpna-3, cpt-4, cri-3, ctsa-1.1, ctsa-3.1, cyb-2.2, cyp-35A2, daf-22, dhcr-24, dpy-11,
dpy-18, dpy-31, dpy-5, elo-1, erd-2.1, ergi-2, ero-1, etfa-1, F11A10.6, F13H10.3, F30F8.9, F35C8.5, F56F10.1, famk-1, fat-5, fath-1, fce-1, fecl-1, fitm-2, gale-1, gas-1, gba-1, gcp-2.1, ger-1, gly-3,
gly-4, gly-5, got-2.2, hacl-1, haf-3, haf-4, haf-9, hpo-8, hrdl-1, hut-1, hyl-1, hyl-2, ile-1, ile-2, imp-1, imp-2, inx-16, K02G10.5, K08D8.5, kcc-1, let-721, let-754, lgc-44, lon-8, mans-2,
mans-3, mboa-1, mboa-2, mboa-6, mex-6, mig-23, mom-2, mtrr-1, nac-2, nekl-3, nepr-1, nhr-8, nhx-9, npp-22, nra-2, nspg-6, nstp-10, nstp-2, nuo-4, oatr-1, odr-4, orai-1, ostb-1, pak-2, pas-1,
pbo-4, pbs-7, pcp-1, pcp-3, pcp-4, pdi-3, pfn-2, pfut-1, pgk-1, pgp-3, phb-2, plpp-1.3, pos-1, prx-13, prx-6, psme-3, pst-1, pst-2, ptr-1, puf-6, R07B7.9, R07E3.1, R09F10.1, rad-8, ran-3,
ran-4, rhi-1, rml-1, rpt-1, sar-1, sdha-1, sec-61.A, sek-6, sel-11, sft-4, sgk-1, sgt-1, skat-1, slc-36.1, slc-36.2, slc-9B.2, smp-2, snx-1, spl-1, spn-4, sptl-1, sqt-2, sqv-7, srf-3, stt-3,
sur-7, swt-7, T04B8.5, T25B9.9, tag-123, tdo-2, tmed-1, tmem-135, tomm-40, tpst-1, ttm-5, uba-5, ubc-7, vglu-2, vha-20, vha-4, W02B12.1, Y32F6B.1, Y37E11AM.3, Y38F2AR.12, Y41D4A.4, Y54G2A.18, Y7A5A.1, ZK686.3, ZK858.6

Gene set: zinc II ion transport (GO:0006829)
